Organism: Rattus norvegicus
Source: Gene Ontology annotations
Aspect: molecular function
Evidence codes: IBA biological aspect of ancestor; IDA direct assay; IEA electronic annotation; ISO sequence orthology; ISS sequence or structural similarity; TAS traceable author statement

Genes annotated directly (2):
- Srd5a1 (steroid 5 alpha-reductase 1): enables, TAS PMID:2476440; IDA PMID:7482629; IEA; ISS; 2 more
- Srd5a2 (steroid 5 alpha-reductase 2): enables, IDA PMID:1527072; IDA PMID:7662592; IEA; IBA; 1 more

Further genes annotated to more specific terms (1):
- Srd5a3 (steroid 5 alpha-reductase 3)

GO term: 3-oxo-5-alpha-steroid 4-dehydrogenase activity
Catalysis of the reaction: a 3-oxo-5-alpha-steroid + acceptor = a 3-oxo-delta(4)-steroid + reduced acceptor.
Identifier: GO:0003865
Parent terms: is a steroid dehydrogenase activity, acting on the CH-CH group of donors
Child terms with annotated genes: 3-oxo-5-alpha-steroid 4-dehydrogenase (NADP+) activity (3)
